Transcription factor: ETV4 (ETS variant transcription factor 4)
Species: Homo sapiens
Database: ChEA3 tissue library, circulatory
Content: genes co-expressed with the factor in samples of this tissue

Co-expressed genes (300):
CHAF1A, ASF1B, SAPCD2, STIP1, TACC3, TUBA1B, HASPIN, FEN1, CSTF2, CCDC86, CENPO, KIF22, DCLRE1B, MCM3, TCOF1, C1QBP, TUBB4B, PPP5C, HDGF, CENPA, PRELID1, MELK, DNMT1, FOXM1, KIFC1,
TPX2, ZWINT, PPP1CA, SAE1, POC1A, MCM5, OIP5, CHTF18, UNG, TCF19, FANCG, SPAG5, CDC45, CDC25C, MCM6, DDX39A, PLK1, JPT1, PSRC1, CDC20, PSMC3, CENPN, AURKB, NCAPH, GINS2,
GOT2, DAZAP1, CCNB1, U2AF2, CLIC1, MTHFD1, XRCC6, RMI2, PA2G4, IFRD2, JPT2, SSRP1, MCM7, RNASEH2A, PRC1, ZNF511, DTYMK, DYNC2I2, SRRT, EXOSC10, PAQR4, DCTPP1, LIG1, TAGLN2, TUBG1,
THOP1, MTFR2, TUBA1C, TEDC2, WDR5, PHB1, NHP2, RANBP1, TEAD4, SKA3, CFL1, KIF4A, WDR4, MRTO4, NUDC, SMYD5, MCM4, CDC25A, ALYREF, GTSE1, FANCA, CDC6, LMNB2, AURKA, PPP1R14B,
CCNB2, NUP85, BIRC5, CD320, SNRPB, WRAP53, KIF24, CDCA3, MCM2, H2AX, INCENP, NUP93, TK1, DPH2, BUB1, RFC2, PRMT5, DNAJC9, DTL, TUBB, LSM2, RANGAP1, RRP36, NAT10, KIF18B,
POLA2, DDX56, EIF3C, USP39, HNRNPAB, CDCA5, EXO1, SMPD4, NCAPD3, C19orf48P, ORC1, NCAPD2, UBE2C, PTTG1, ERCC6L, CCAR2, SACK1D, BUB1B, CDCA8, CDCA4, SNRPA, BUD13, RUVBL1, DEPDC1B, IPO4,
SF3A3, FAM27B, NUP88, GRWD1, BRMS1, LAS1L, PIMREG, TOMM34, SUV39H1, CCT3, CCNF, KARS1, MCRS1, EZH2, ADISSP, POLD2, CCT7, CCT2, MCM10, TARBP2, CDCA7, EBNA1BP2, FBXO5, TTLL12, CTD-2116N17.1,
KIF23, PINX1, ECHS1, HROB, TOMM40, HJURP, RFWD3, TIMELESS, TRAP1, RRM2, RACGAP1, NOP56, UBE2T, PFN1, CDCA2, ESPL1, KIF20A, RCC1, CIAPIN1, MRPS2, RPA1, DDIAS, EIF3B, TICRR, GMNN,
ATP5F1B, RFC5, PRPF19, PSMD3, RRP7A, BOP1, TRIP13, SPOUT1, SLC25A10, STIL, CDKN3, CSE1L, UTP14A, TROAP, PUF60, BYSL, MRPS15, PRIM1, TRAIP, MRPL11, NELFB, EFHD2, NOP2, EFTUD2, RAN,
NME1, PCNA, PPIH, ACTL6A, HARS1, PSMD13, ABCF2, NSFL1C, PPM1G, TMEM74, NABP2, PSMC5, HRAS, PRXL2B, DNAAF5, MRPL37, ATAD3A, POLR2C, PIF1, E2F1, ELAC2, RTEL1, POLD1, TPM3, GRK6,
SORD, GPRIN1, VASP, ZC3HC1, PPP2R5D, FASTKD4, NOL12, NCAPG2, POLE2, TUFM, AAAS, POLR2E, UBE2S, ZNF887P, MRPL12, PAXX, MRM3, SARS2, POLE3, PRPF4, DDX23, ADRM1, DKC1, CENPW, ACRV1,
EXOSC5, GCSHP5, SPINDOC, CNDP2, MTFP1, PRPF31, TMEM109, LSM4, DDX11, CCNE1, RPUSD1, BLM, NCAPH2, DBF4B, GPR3, MRPL15, DDX12P, BCAP31, RP11-343C2.11, PARP2, MRPS7, WDR77, BCL2L12, IRAK1, MRPS34
